Organism: Candida albicans SC5314
Source: Candida Genome Database phenotype annotations

Genes whose perturbation gives this phenotype (1):
- AGE3 (Age3p): null, homozygous diploid, classical genetics PMID:20700541

Phenotype: resistance to chemicals: decreased (cadmium(2+))
Parent terms: is a resistance to chemicals: decreased
